Tachykinin Receptor Signaling Pathway (GO:0007217)
Homo sapiens, Enrichr library GO Biological Process 2026

Set type: genes annotated to a Gene Ontology biological process
Resource: http://www.geneontology.org/

Genes (9):
- TACR1 (tachykinin receptor 1)
- TACR3 (tachykinin receptor 3)
- TAC3 (tachykinin precursor 3)
- GRK5 (G protein-coupled receptor kinase 5)
- GRK2 (G protein-coupled receptor kinase 2)
- TAC4 (tachykinin precursor 4)
- GNAQ (G protein subunit alpha q)
- TAC1 (tachykinin precursor 1)
- TACR2 (tachykinin receptor 2)
